Organism: Homo sapiens
Source: ChEA3 tissue library, osteoblast
Content: genes co-expressed with the factor in samples of this tissue

Co-expressed genes (300):
RLIM, HAPSTR1, CATSPERT, GDAP2, DMXL2, NBAS, ZNF407, STXBP5, BIRC6, PTPN14, MGA, MYO9A, ATL3, SLC4A7, ERCC6L2, KDM5A, FAM151B, CEP350, ZBED6, LRP2BP, ZSCAN20, TMX2P1, CCDC171, BRWD1, ALMS1,
CBLB, TULP4, BLTP3B, TRPS1, KLF12, ASAH2B, DDHD1, MLH3, NEK10, FOXP1, ZBTB41, USF3, CCDC7, SLC39A9, RASAL2, PSMD10P1, PIAS2, INO80D, DYNC2H1, RP11-1264N5.1, RNF169, ZNF148, TTC3, LRBA, UBR5,
ZBTB20, SBNO1, DENND4C, PCDHGB9P, VCPIP1, ZNF292, DENND1B, INTS6, OR7E13P, RP11-541M12.3, KDM4C, GAN, SLFN5, LIFR, MAPK10, RP11-792A8.3, ESR1, ATMIN, KIAA0825, SETX, USP34, BLID, TDRD3, CCDC144CP, SLC30A7,
RIMKLBP2, SRMP2, ATG2B, VNN3P, TMEM33, RP11-329J18.4, AC016549.1, BMP2K, DMXL1, RP11-454F8.2, LIN7C, CEP85L, HERC1, FNIP1, HLA-DPB2, FRRS1, VPS13C, RPL18P10, TENT2, BMS1P22, GPATCH2, GCSAML, AC000367.1, TNRC6B, ANKRD44,
FAM204CP, USP9X, UHRF2P1, RTL1, MARK2P8, SERINC5, ZNF587B, HSPD1P11, INSIG1, ZNF782, RALGAPA1P1, HECTD1, ARHGAP12, USP32, ERBIN, BTBD9, AP004289.2, LRRC37A15P, ZXDA, GPR22, RP11-157K17.5, ZNF805, RPL36AP48, RP11-5N19.3, OR7E2P,
RO60, RP11-71C5.2, SPATA31G1, MIB1, KMT2C, RC3H1, PRDM5, OSBPL8, RP11-81B10.2, RPS16P5, KRT8P44, RLF, IFT70A, STON2, TTC34, RP11-272L13.2, ZNF460, CHD9, KCNJ13, ILF2P1, HMBOX1, RP11-16E23.4, KLHL11, DUTP7, REST,
CYP20A1, SHOC1, RP11-307N16.6, PRR13P1, RGPD8, KANSL1L, TBCAP2, RP11-272L13.4, SMG1P1, INSR, CHMP1B2P, BLTP1, FOLH1, TAS2R9, RP11-410C4.2, RP11-201O14.1, RP11-532F6.2, RP11-631M6.3, HLA-Z, TRPM7, RICTOR, RP4-777G9.1, SENP5, SUMO2P14, SLC25A51,
PYGO1, SNX2P2, CLDN20, GJA1P1, ELOBP4, MINDY4, ADAMTS6, RP11-453N18.1, PAFAH1B2, RP11-666A8.11, WDR7, AKAP9, ARFGEF1, RP11-3K24.3, RP11-397P13.6, RAB37, KATNBL1P2, RP11-124L9.1, SNRPGP18, HSBP1P1, DSE, LRIG2, KRT8P46, CTD-2008O4.1, ANKRD36C,
H4C4, RP11-82O19.2, AC004076.9, SHPRH, RP13-461N9.2, RP11-142L1.3, H2AC20, TPRXL, NDUFA9P1, RP11-277I20.2, SMG1P3, H4C2, NOTCH2, AC005086.3, RP11-108A14.2, RP1-261D10.1, RP11-351O1.4, HDLBP, TET2, VPS13D, MRPL37P1, ZNF652, RP11-613M10.8, CHCHD4P5, RP1-102G20.4,
ZNF484, RP11-176H8.1, ZNF490, RP11-420B22.2, TRAJ5, DNAJC13, CSNK1A1, CTB-159G17.4, KRT18P31, ZNF264, AC074375.1, GPR18, ANKRD36B, THAP12P7, RP4-728D4.3, APOBEC4, RPL17P17, USP24, NRXN2, PELI2, RAP2A, RP1-168P16.3, MTRNR2L10, RP3-453I5.2, CFL1P3,
TAS2R30, TMEM14EP, N4BP2, NFU1P2, ZNF442, BTBD18, TENM4, SYNE1, MTRNR2L8, PCNAP1, TRAPPC2P2, H4C5, PCDHGB8P, CTB-20D2.1, ZYG11B, DST, SLC25A47P1, AC004945.1, GPR137C, AC007327.6, UGGT1, DNM1P47, TOGARAM1, FRYL, HIPK3,
ZNF557, RP11-8L18.3, AP000769.1, SNX13, PHB1P2, RP11-170N16.2, TRIM17, PDSS1P1, MTRNR2L1, RIMBP3C, ZMYM4, AIMP1P1, ZNF644, MED13, ANKIB1, H2AC21, CFI, ANKRD36, RP11-2J18.1, OMG, COX6CP15, RREB1, RPS3AP42, DNAH7, AP000857.2

Transcription factor: SATB2 (SATB homeobox 2)
